# epithelial cell differentiation involved in mammary gland alveolus development

Organism: Canis lupus familiaris
Source: Gene Ontology annotations
Aspect: biological process
Evidence codes: IEA electronic annotation

The process in which a relatively unspecialized epithelial cell becomes a more specialized epithelial cell of the mammary gland alveolus.

Genes annotated directly (2):
- FOXB1 (forkhead box B1): involved in, IEA
- ID2 (inhibitor of DNA binding 2): involved in, IEA

Identifier: GO:0061030
Parent terms: is a mammary gland epithelial cell differentiation; part of mammary gland alveolus development
